microRNA set: NONHSAG005453
Species: Homo sapiens
Database: miEAA, NPInter mature

microRNAs (2):
- hsa-miR-27b-3p
- hsa-miR-342-3p
